Disease: phosphoglycerate kinase 1 deficiency
Species: Xenopus tropicalis
Database: Alliance of Genome Resources disease annotations
Description: A glucose metabolism disease characterized by impaired ability to break down glucose resulting in the variable presentation of hemolytic anemia, myopathy, and neurologic anomalies that has material basis in hemizygous or homozygous mutation in the PGK1 gene on chromosome Xq21.1.
Identifier: DOID:0111933
Synonyms: glycogenosis due to phosphoglycerate kinase 1 deficiency; glycogen storage disease due to phosphoglycerate kinase 1 deficiency; GSD due to phosphoglycerate kinase 1 deficiency; PGK1 deficiency; PGK deficiency; phosphoglycerate kinase 1 deficiency with levo-dopa-responsive parkinsonism
Parent terms: is a X-linked recessive disease; is a glucose metabolism disease
Evidence codes: IEA electronic annotation

Associated genes (1):
- pgk1 (phosphoglycerate kinase 1): implicated via orthology, IEA based on PGK1 (Hsa)
